Organism: Homo sapiens
Source: UniBind robust binding sites (part 1 of 9)
Method: ChIP-seq peaks with a well-placed motif match, within 1000 bases of a transcription start site; from most of the collection's experiments

Genes with a site, most supported first (22613):
ELF3, P2RY6, AC011731.1, ENSG00000289518, RESF1, ENSG00000255760, FREM2, ENSG00000214900, FRMD6, ENSG00000258537, CCDC88C, ENSG00000258446, CCDC88C-DT, MIR3935, CDH5, AC027801.3, ARSG, FXYD5, ENSG00000242136, CERKL, PNKD, MB, LINC02026, RFC1, AC095057.2,
AC123595.1, AC123595.2, PPP1R9A, FRMD7, ISG15, AL645608.1, AURKAIP1, GNB1, KCNAB2, RPL22, ACOT7, PLEKHG5, PARK7, LINC02606, MTHFR, NPPB, AL355994.3, MICOS10, ENSG00000158747, MICOS10-DT, ENSG00000270136, ZNF436, ZNF436-AS1, FUCA1, PNRC2,
STPG1, NIPAL3, RSRP1, AL031432.3, MACO1, AUNIP, AL033528.2, PAFAH2, ENSG00000289452, FAM76A, AL020997.5, PHACTR4, YTHDF2, ENSG00000289291, AL354919.2, ZBTB8A, S100PBP, YARS1, FNDC5, ENSG00000279179, AIRIM, SF3A3, EXO5, ENSG00000238287, CITED4,
CDC20, CDC20-DT, PLK3, DYNLT4, ENSG00000290041, RNU5E-6P, AKR1A1, KLHL27, MKNK1, MAGOH, MAGOH-DT, FYB2, OMA1, AL035411.3, MYSM1, LOC101926907, NFIA, SLC35D1, CTH, ZZZ3, FUBP1, SAMD13, LINC01555, KYAT3, RBMXL1,
CDC7, BTBD8, DBT, ENSG00000230287, RBM15, RBM15-AS1, SLC16A4, LOC101928718, DDX20, ST7L, CAPZA1, LRIG2, LRIG2-DT, PHTF1, TRIM45, ENSG00000244619, LIX1L, PRKAB2, ENSG00000180867, AC242426.2, ACP6, BOLA1, SF3B4, RPRD2, SETDB1,
SEMA6C, ENSG00000289288, CGN, THEM4, S100A4, S100A2, S100A16, S100A13, S100A1, CHTOP, ENSG00000271853, AL162258.2, GATAD2B, LOC101928059, SLC39A1, AL358472.4, ADAR, SHC1, CKS1B, LMNA, MIR9-1HG, MEF2D, PRCC, IGSF9, NDUFS2,
ADAMTS4, MGST3, STYXL2, TIPRL, ATP1B1, BLZF1, NME7, SLC19A2, Z99572.1, GORAB, GORAB-AS1, FMO4, RC3H1, RC3H1-DT, TOR3A, AXDND1, ENSG00000230124, DHX9, ENSG00000287808, SMG7-AS1, RGL1, AL078645.1, SWT1, TRMT1L, GS1-204I12.4,
HMCN1, RO60, UCHL5, DDX59, DDX59-AS1, TMEM9, CSRP1, LINC01353, PPP1R15B, ENSG00000288934, PIK3C2B, CDK18, NUCKS1, YOD1, CD55, CD46, SERTAD4, LINC00467, ENSG00000287033, KCTD3, GPATCH2, SPATA17, SRP9, AL591895.1, SDE2,
ENSG00000289341, CDC42BPA, ENSG00000290037, TSNAX, TSNAX-DT, TSNAX-DISC1, ENSG00000287856, DISC1, KCNK1, LINC01132, ENSG00000289377, RBM34, ENSG00000289114, TBCE, LOC124904559, MTR, DESI2, DRC8, ENSG00000272195, ENSG00000227671, ENSG00000288922, DHTKD1, CDC123, NUDT5, PHYH,
PRPF18, NSUN6, ARHGAP21, GPR158, ACBD5, ZNF438, CCDC7, ENSG00000286409, ZNF25, ZNF25-DT, HNRNPF, ZNF487, DEPP1, HK1, TYSND1, LRRC20, P4HA1, NUDT13, MYOZ1, ZSWIM8, PTEN, ACTA2-AS1, AL358613.2, NOC3L, CC2D2B,
ENTPD1-AS1, PIK3AP1, R3HCC1L, PYROXD2, SLC25A28, ENSG00000260475, DNMBP, ERLIN1, CWF19L1, OLMALINC, ENSG00000289301, SFXN3, PDZD7, ARMH3, NFKB2, CUEDC2, SUFU, CFAP43, SHOC2, BBIP1, HSPA12A, PRDX3, BAG3, TACC2, IKZF5,
ACADSB, TUBGCP2, CEND1, SLC25A22, ZNF195, RRM1, ENSG00000290651, CAVIN3, PPFIBP2, RNF141, IRAG1-AS1, ZBED5, ZBED5-AS1, C11orf58, NCR3LG1, AC124798.2, OTOG, ARL14EP, ARL14EP-DT, CSTF3, CSTF3-DT, ACCS, DDB2, NR1H3, SELENOH,
ENSG00000254732, TKFC, DDB1, SAXO4, SYT7, BSCL2, WDR74, SLC3A2, CHRM1-AS1, PPP1R14B, PPP1R14B-AS1, LINC02724, PPP2R5B, VPS51, SPDYC, ENSG00000290026, MAP3K11, CST6, SF3B2, PACS1, AP006287.2, KLC2, LOC124902694, NPAS4, DPP3,
ENSG00000255517, KDM2A, PITPNM1, CPT1A, CCND1, ARAP1, P2RY2, LOC124902709, PLEKHB1, PAAF1, COA4, MIR326, CLNS1A, RSF1, AAMDC, CCDC90B, ENSG00000255234, DLG2, TMEM126B, PICALM, EED, ENSG00000288809, ENSG00000245552, SLC35F2, RAB39A,
DLAT, AP001267.4, ENSG00000255239, RPS25, TRAPPC4, ENSG00000283704, VPS11, LOC124902769, DPAGT1, ENSG00000289124, USP2-AS1, USP2, MSANTD2, MSANTD2-AS1, TMEM218, ENSG00000289631, CHEK1, ENSG00000288907, ACAD8, THYN1, NINJ2, RAD52, ERC1, AC004803.1, AC005865.2,
ENSG00000291189, ENSG00000255966, GAPDH, LRRC23, ENSG00000111671, RPL13P5, ATN1, NECAP1, ENSG00000279865, LOC105369728, ENSG00000291107, SMIM10L1, AC134349.1, ETV6, GPRC5A, EPS8, PLEKHA5, IPO8, AC012673.1, YARS2, AC087588.3, PKP2, ALG10, PLEKHA8P1, ANO6,
HDAC7, ENSG00000279875, ZNF641, AC090115.1, CCNT1, ENSG00000258017, TUBA1B, NCKAP5L, BCDIN3D-AS1, CERS5, SLC11A2, LETMD1, KRT8, AAAS, PRR13, ENSG00000257379, MAP3K12, TARBP2, AC023509.3, ATF7, ATF7-NPFF, NFE2, BLOC1S1, ENSG00000258311, ORMDL2,
SARNP, PYM1, CDK2, PMEL, AC025162.1, IKZF4, PA2G4, ZC3H10, ESYT1, AC034102.6, MYL6B, BAZ2A, PTGES3, NEMP1, COXFA4L2, PIP4K2C, TSFM, LEMD3, LOC124902953, RAP1B, ENSG00000289173, NUP107, LOC100507250, MDM2, FRS2,
KCNMB4, NAP1L1, ZDHHC17, ACSS3, SLC6A15, TMTC3, CEP290, MIR5700, METAP2, PGAM1P5, LINC02453, GAS2L3, CHPT1, GNPTAB, UQCC6, NOPCHAP1, RIC8B, ENSG00000257545, SSH1, ATXN2, ATXN2-AS, MIR4472-2, SPRING1, RNFT2, HSPB8,
CIT, GCN1, RNU4-2, COX6A1, ENSG00000111780, SRSF9, MLEC, RNF34, LINC02985, SBNO1, SBNO1-AS1, MIR8072, RILPL2, DDX55, ENSG00000178882, ENSG00000280311, ZNF140, ZNF268, IFT88, LOC105370103, CPAP, MTIF3, ENSG00000289827, ENSG00000186184, PAN3,
HSPH1, BRCA2, ZAR1L, STARD13, AL627232.1, DCLK1, PROSER1, NHLRC3, AKAP11, INTS6, INTS6-AS1, WDFY2, MRPS31P5, SUGT1, SUGT1-DT, MYCBP2, LOC127898562, CARS2, ING1, PRECSIT, ARHGEF7, AL139384.2, MCF2L, PNP, METTL3,
OXA1L, OXA1L-DT, AJUBA, HOMEZ, EFS, THTPA, NRL, DCAF11, RNF31, PSME2, ENSG00000259529, GMPR2, NEDD8, NEDD8-MDP1, NFATC4, CBLN3, HEATR5A, HEATR5A-DT, LINC00609, FOXA1, TTC6, MIA2, MIA2-AS1, MIS18BP1, FERMT2,
AL352979.4, CGRRF1, MAPK1IP1L, AP5M1, EXOC5, ARID4A, PSMA3-AS1, ESR2, PLEKHG3, MAX, FUT8, ENSG00000276116, PALS1, RDH11, ACTN1, ZFYVE1, DNAL1, COQ6, FAM161B, EIF2B2, CEP128, TTC8, ENSG00000275198, GOLGA5, CYP46A1,
RN7SKP92, AL583722.2, PACS2, ENSG00000279495, KATNBL1, LPCAT4, TSLIG3B, ENSG00000259409, BUB1B, CCDC32, ENSG00000251161, CTDSPL2, ENSG00000259595, ATOSA, ENSG00000287500, MINDY2, RAB8B, SNX1, SMAD3, C15orf61, IQCH-AS1, RNU6-1, SKOR1-AS1, EWSAT1, ENSG00000245750,
MYO9A, SENP8, BBS4, HIGD2B, MPI, LOC101929408, ISL2, MORF4L1, ANKRD34C-AS1, ST20-MTHFS, ENSG00000288604, ENSG00000286505, DET1, ENSG00000173867, MIR9-3HG, AC133637.2, AP3S2, FAM174B, ENSG00000272888, ENSG00000288872, CHD2, MIR3175, ENSG00000258754, ENSG00000259275, ENSG00000260803,
METTL26, LOC101929566, TIGD7, ZNF75A, IFT38, LINC01569, ABAT, HAPSTR1, MIR365A, ARL6IP1, ENSG00000260342, VPS35L, DNAH3, PDZD9, ZKSCAN2, ZKSCAN2-DT, KDM8, SPNS1, ENSG00000261067, ENSG00000238045, PRRT2, ENSG00000280893, LOC112694756, ZNF48, ZNF689,
ENSG00000289491, ENSG00000288983, ZNF629, MIR762HG, MIR4519, STX4, VKORC1, ENSG00000255439, SHCBP1, DNAJA2, DNAJA2-DT, RBL2, ENSG00000260148, CX3CL1, LOC388282, ENSG00000260650, CDH3, ENSG00000279412, ZFHX3, RFWD3, AC099508.1, CFDP1, AC009163.7, NUDT7, WWOX,
DYNLRB2, ENSG00000259867, C16orf46, ENSG00000245059, PKD1L2, MLYCD, ZDHHC7, AC136285.3, C16orf95, C16orf95-DT, ENSG00000260498, AC126696.1, ANKRD11, ANKRD11-AS2, URAHP, MED11, DLG4, ACADVL, EIF4A1, ENSG00000264772, CFAP52, USP43, AC118755.2, SCO1, ADPRM,
MIEF2, SMCR8, TOP3A, AC068418.1, KSR1, PYY2, TNFAIP1, IFT20, FAM222B, ERAL1, NF1, MIR4733HG, MIR4733, ENSG00000278977, RAD51D, GRB7, TOP2A, KRT15, KLHL11, TUBG1, RETREG3, VAT1, NBR1, ENSG00000267002, DHX8,
CD300LG, NMT1, DCAKD, HEXIM1, AC142472.1, PHOSPHO1, FLJ40194, SPOP, AC027801.1, DLX4, H1-9P, EPN3, MBTD1, MSI2, CUEDC1, SRSF1, ENSG00000266086, ENSG00000279069, RNF43, MTMR4, ENSG00000289147, PRR11, SKA2, RNFT1, RNFT1-DT,
INTS2, MARCHF10, MARCHF10-DT, TACO1, MAP3K3, SMARCD2, TEX2, RGS9, AXIN2, ENSG00000227036, SLC39A11, VCF1, MTNAP1, LINC00469, GPRC5C, GRB2, ENSG00000265342, ERLN, ACOX1, TEN1, TEN1-CDK3, SEC14L1, TMC6, RNF213, TMEM105,
AC129510.1, NARF, NARF-AS2, MIR4525, ZNF750, LPIN2, MYL12A, AP005329.3, TGIF1, ENSG00000177337, ENSG00000266955, ABHD3, MIB1, CABLES1, NPC1, CABYR, AC012588.1, SETBP1-DT, ENSG00000266256, ENSG00000276397, MED16, RNU6-9, AC005391.1, NFIC, DUS3L,
ENSG00000284490, PNPLA6, PDE4A, ENSG00000267174, RAB3D, SWSAP1, AC024575.1, ZNF653, ENSG00000267477, ZNF563, ZNF799, ENSG00000268744, ZNF443, ENSG00000268870, MAN2B1, WDR83, TRMT1, NACC1, PRKACA, ADGRL1-AS1, DNAJB1, TECR, MIR639, ADGRE3, ZNF333,
AKAP8L, SMIM7, ENSG00000268790, TMEM38A, MRPL34, PIK3R2, ENSG00000268173, ENSG00000269145, PDE4C, GDF15, SLC25A42, ZNF708, ZNF43, ZNF254, AC092279.1, ZNF302, SCGB2B2, ENSG00000279329, ZNF181, AC020910.5, TYMSP2, U2AF1L4, ENSG00000188223, PSENEN, ENSG00000267120,
ZNF566, ZNF566-AS1, ZNF529, ZNF529-AS1, ZNF790, ZNF345, ENSG00000291239, ZNF420, AC010632.1, ZNF570, ZNF569, ZNF607, ENSG00000267552, CATSPERG, GGN, SPRED3, SIRT2, NFKBIB, ENSG00000269172, ENSG00000268510, AC011445.2, MIR4530, RPS16, TIMM50, EID2,
AKT2, SERTAD3, RAB4B, ENSG00000171570, TMEM91, TGFB1, ENSG00000255730, EXOSC5, BCKDHA, GSK3A, ENSG00000279539, ENSG00000213904, ETHE1, ZNF428, ZNF155, PPP1R13L, ERCC1, RTN2, VASP, OPA3, EML2-AS1, FBXO46, CCDC61, IGFL4, DACT3,
SLC1A5, SAE1, MIR3190, MIR3191, LHB, TEAD2, DKKL1, RRAS, TBC1D17, AKT1S1, IL4I1, ATF5, NUP62, ENSG00000268889, ZNF766, ZNF701, ZNF888, ENSG00000269646, ZNF816, ZNF816-ZNF321P, ZNF331, PPP1R12C, AC010327.8, AC010327.5, AC010327.7,
KMT5C, ERVK3-1, AC144450.1, KIDINS220, FLJ33534, CIMIP5, SLC66A3, KCNS3, LAPTM4A, LDAH, NCOA1, SLC5A6, ATRAID, LINC01460, EHD3, GALM, SRSF7, GEMIN6, TTC7A, MCFD2, CALM2, ENSG00000273269, FBXO11, LOC100506235, EHBP1,
ENSG00000226756, LOC105369167, MCEE, MPHOSPH10, ZNF638, SMYD5, DCTN1, WDR54, ENSG00000159239, C2orf81, RTKN, DOK1, HK2, ENSG00000186854, EIF2AK3, RPIA, FHL2, LIMS1, GCC2-AS1, POLR1B, TMEM37, RALB, TSN, MAP3K2, MAP3K2-DT,
LYPD1, MCM6, LYPD6B, RND3, NMI, RIF1, ARL6IP6, TTC21B, CERS6, PPIG, CDCA7, GPR155, ENSG00000226853, AC010894.3, ATF2, MIR933, AC096649.1, ZC3H15, FAM171B, ASNSD1, ASDURF, ENSG00000286165, PMS1, ORMDL1, HIBCH,
GLS, PCGEM1, SLC39A10, PGAP1, COQ10B, MARS2, SATB2, ORC2, ENSG00000183308, CFLAR, TMEM237, AC007279.2, ICA1L, PARD3B, NDUFS1, EEF1B2, CCNYL1, IDH1, MREG, DIRC3, TNS1-AS1, CTDSP1, RNF25, STK36, DNPEP,
ACSL3, MRPL44, SERPINE2, TRIP12, FBXO36, ENSG00000237126, ATG16L1, AC013726.1, DGKD, RAB17, RAB17-DT, UBE2F, UBE2F-SCLY, AC093585.1, AL034548.1, C20orf96, LINC01730, ENSG00000274949, TRMT6, MCM8, ENSG00000286235, SNAP25, SNAP25-AS1, BTBD3, SNRPB2,
AL034428.1, PCSK2, SNX5, MGME1, RIN2, CST9, ZNF337, ENSG00000226465, HM13, TTLL9, ENSG00000226239, AHCY, GDF5, CEP250, EPB41L1, SAMHD1, PLCG1, PLCG1-AS1, ZHX3, LPIN3, JPH2, PIGT, CTSA, NEURL2, ZNF335,
SLC12A5, SLC35H1, LOC124904917, SLC2A10, ZNFX1, ZFAS1, SNORD12C, ENSG00000274760, ENSG00000277830, SLC9A8, PTPN1, RIPOR3-AS1, ADNP, ZFP64, RBM38, PMEPA1, NKILA, STX16, STX16-NPEPL1, GNAS, AL357033.3, ENSG00000268858, TPD52L2, ENSG00000290226, MIR99AHG,
C21orf91, TIAM1, ENSG00000237945, ATP5PO, CBR3, CBR3-AS1, VPS26C, AP001412.1, ZNF295-AS1, AATBC, ENSG00000288842, C21orf58, PEX26, AC016027.1, ENSG00000288683, TMEM191A, SDF2L1, ZNRF3-AS1, THOC5, ZMAT5, UQCR10, MTFP1, LIMK2, SFI1, DEPDC5,
Z82244.2, DDX17, PDGFB, ACO2, PACSIN2, TTLL1, AL008718.2, ATXN10, IL17REL, MOV10L1, ITPR1, ITPR1-DT, ARL8B, RAD18, MTMR14, OGG1, TADA3, ARPC4, ARPC4-TTLL3, TIMP4, IQSEC1, AZI2, ZCWPW2, ENSG00000283563, GOLGA4,
GOLGA4-AS1, OXSR1, EXOG, WDR48, SCN11A, SLC25A38, AC104850.2, EIF1B, ENTPD3-AS1, TRAK1, SS18L2, LRRC2, NME6, ENSG00000289043, SHISA5, ARIH2, ARIH2OS, DALRD3, NDUFAF3, LAMB2, DAG1, APEH, GNAI2, SEMA3B, HYAL3,
NAA80, HEMK1, IL17RD, CEP15, PTPRG-AS1, ADAMTS9-AS2, FOXP1, ENSG00000270562, CGGBP1, C3orf38, PROS1, CPOX, LINC01990, PHLDB2, SLC35A5, ATG3, USF3, ARHGAP31-AS1, KPNA1, LOC107984000, MYLK, CCDC14, TPRA1, MCM2, ACAD9-DT,
ACAD9, ENSG00000206417, DNAJC13, AMOTL2, ANAPC13, CEP63, ENSG00000288700, SLC25A36, ZBTB38, ATP1B3, TRPC1, AC072028.1, U2SURP, U2SURP-AS1, PLOD2, WWTR1-AS1, WWTR1, RNF13, PLCH1, RSRC1, IQCJ-SCHIP1, TRIM59, TRIM59-IFT80, LINC01322, PDCD10,
SERPINI1, GOLIM4, AC069243.1, NCEH1, AC108667.2, AC104640.1, ZNF639, USP13, CCDC39-AS1, CCDC39, ABCC5, AP2M1, ALG3, EEF1AKMT4, EEF1AKMT4-ECE2, POLR2H, ETV5, ST6GAL1, AC080129.1, ENSG00000225742, AC117469.1, TNK2, ENSG00000289747, TFRC, DYNLT2B,
TM4SF19-AS1, ENSG00000272741, RNF168, ZNF721, ABCA11P, PCGF3-AS1, SH3BP2, MRFAP1L1, GPR78, ZBED11, ENSG00000288606, FGFBP2, NCAPG, DCAF16, PGCKA1, ENSG00000231160, RBM47, NIPAL1, CNGA1, TEC, LNX1-AS2, PAICS, PPAT, UBA6, UBA6-DT,
UTP3, MOB1B, MOB1B-AS1, BTC, PARM1, RCHY1, THAP6, CDKL2, FAM47E, FAM47E-STBD1, CCNG2, CNOT6L, FRAS1, PRDM8, ABRAXAS1, PPM1K, PPM1K-DT, PYURF, PIGY, PIGY-DT, HERC3, NFKB1, AF213884.3, UBE2D3, CISD2,
CASP6, PITX2, ZGRF1, LARP7, USP53, ENSG00000178636, BBS7, BBS7-DT, ANKRD50, PLK4, MFSD8, ABHD18, JADE1, MGST2, TBC1D9, ENSG00000273472, ENSG00000151611, AC080078.1, TRIM2, ENSG00000288637, ENSG00000229204, AADAT, HMGB2, ENSG00000288728, ENSG00000248925,
PDCD6, PDCD6-AHRR, NDUFS6, MRPL36, CCT5, ATPSCKMT, PRLR, NUP155, PTGER4, ENSG00000289540, FBXO4, MOCS2, MOCS2-DT, SLC38A9, PDE4D, DEPDC1B, ENSG00000287434, LINC03122, DIMT1, PIK3R1, NSA2, GFM2, CERT1, POLK, TENT2,
MIR2277, ENSG00000287180, GIN1, PPIP5K2, PJA2, STARD4, STARD4-AS1, MCC, TNFAIP8, CEP120, ENSG00000248752, ALDH7A1, HINT1, SLC22A4, RAD50, CDKL3, UBE2B, ENSG00000273345, LINC01843, CAMLG, SLC25A48, CDC25C, ETF1, HSPA9, SPATA24,
UBE2D2, LINC01844, PRELID2, RBM27, RBM27-POU4F3, SH3TC2, MIR584, SH3TC2-DT, MIR378A, SLC26A2, RBM22, ANXA6, AC008641.1, CCDC69, G3BP1, LOC100652758, GLRA1, STK10, ERGIC1, ATP6V0E1, LINC01484, CLTB, MXD3, GRK6, HNRNPH1,
TRIM41, MIR4638, ENSG00000233937, TRIM52, ENSG00000248275, LINC02521, TUBB2B, AL138831.2, ENSG00000288904, AL031123.5, AL139095.5, GCNT2, ENSG00000234261, GMPR, H4C1, BTN1A1, HMGN4, LINC00240, ZKSCAN8, MICB, RPS10, RPS10-NUDT3, TAF11, ZNF76, ARMC12,
ENSG00000232909, CLPSL2, C6orf89, FRS3, PRICKLE4, ENSG00000124593, UBR2, MRPL2, KLC4, TTBK1, ZNF318, TJAP1, MAD2L1BP, GTPBP2, SLC29A1, AARS2, ENPP4, AL035701.1, C6orf141, MCM3, TMEM14A, CILK1, DST, PRIM2, ENSG00000290002,
EEF1A1, BCKDHB, TENT5A, SNX14, ENSG00000213204, CFAP206, CCNC, POPDC3, BEND3, PDSS2, SESN1, CEP57L1, CD164, AL359711.2, RPF2, DSE, MCM9, AL137009.1, PKIB, SMPDL3A, TRMT11, EPB41L2, HBS1L, LOC124901405, PDE7B,
MTFR2, MAP3K5, IFNGR1, CITED2, ADGB, ADGB-DT, SASH1, UST, ENSG00000216621, MTRF1L, ZDHHC14, AL117344.2, SOD2, ACAT2, SOD2-OT1, Z97205.1, ADAP1, AIMP2, PMS2, ENSG00000290835, C1GALT1, COXFA4, AC007029.1, AC004160.1, ANKMY2,
BZW2, ITGB8, CDCA7L, NUP42, SKAP2, HIBADH, CREB5, PRR15, GGCT, AC018637.1, LSM5, MATCAP2, ANLN, STARD3NL, INHBA, GLI3, SNHG15, TNS3, LINC00174, LINC03011, RABGEF1P1, KCTD7, ENSG00000284461, ENSG00000291153, PMS2P4,
ENSG00000289059, CCDC146, ENSG00000214439, ENSG00000291121, ENSG00000281008, CLDN12, ENSG00000273299, AKAP9, CYP51A1, CYP51A1-AS1, TMBIM7P, GATAD1, GNB2, SRRT, TRIM56, NAT16, FIS1, PRKRIP1, ENSG00000228393, IFRD1, ENSG00000004866, ST7-OT4, ENSG00000275359, ENSG00000277583, LSM8,
GPR37, SND1, ENSG00000240790, RBM28, RNU7-27P, AHCYL2, STRIP2, CEP41, LINC-PINT, BPGM, LUC7L2, AC083880.1, TCAF1, TPK1, KRABD3, ZNF862, ZNF775, SLC4A2, AGAP3, ENSG00000288985, LOC101929269, DLC1, TUSC3, MTUS1, TNFRSF10B-AS1,
TNFRSF10B, PBK, LOC100130612, POFUT3, AC069120.1, PLEKHA2, THAP1, ENSG00000286837, CA8, PDE7A, ENSG00000272192, RRS1, RRS1-DT, ENSG00000245910, PPP1R42, CSPP1, COPS5, TERF1, GDAP1, AC103952.1, PEX2, ENSG00000288756, CA2, ENSG00000253549, NBN,
TRIQK, CIBAR1-DT, CFAP418, CFAP418-AS1, LOC101927245, AC055788.1, AC016405.2, NDUFB9, TATDN1, MTSS1, CASC11, PVT1, ENSG00000253266, SLC45A4, PLEC, VLDLR, VLDLR-AS1, HAUS6, RIGI, SMU1, RPP25L, GALT, ENSG00000258728, DNAJB5, DNAJB5-DT,
RUSC2, MELK, AL512604.3, EBLN3P, ZBTB5, POLR1E, SHB, RFK, PRUNE2, FRMD3-AS1, AL161447.2, CKS2, LINC01508, NINJ1, ENSG00000289031, MIRLET7A1HG, ZNF169, LINC02603, CORO2A, ERP44, INVS, SMC2, AL359182.1, PALM2AKAP2, RGS3,
GSN, STOM, LOC102723324, ZBTB26, MIR181A2HG, HSPA5, HSPA5-DT, MVB12B, ZNF79, SH2D3C, ENG, SLC25A25, PTPA, LINC01503, LOC124900275, RN7SL665P, TTF1, CFAP77, RNU6ATAC, MRPS2, PIERCE1, TMEM250, EHMT1, ARRDC1-AS1, CLCN4,
MID1IP1, AF241728.2, PRICKLE3, PHF8, YIPF6, ENSG00000289038, DLG3, JPX, ENSG00000274430, ENSG00000276784, CSTF2, BTK, RPL36A, RPL36A-HNRNPH2, ARMCX3, ENSG00000223546, NRK, TMEM164, AMOT, ENSG00000101883, NKAPP1, FIRRE, HPRT1, PABIR3, ZNF75D,
ZNF449, L1CAM, RPL10, DNASE1L1, IKBKG, FUNDC2, MXRA8, FAAP20, PRDM16-DT, SMIM1, CEP104, DFFB, Z98259.3, RERE, LZIC, NMNAT1, AL357140.2, MAD2L2, RNU5E-1, AL021155.5, KAZN, CASP9, DNAJC16, AGMAT, HSPB7,
CAMK2N1, LOC107984928, HMGCL, ENSG00000232298, RHCE, SELENON, RPS6KA1, ARID1A, PIGV, GPN2, TMEM222, STX12, AL020997.2, SRSF4, PTP4A2, LOC128031832, BSDC1, SYNC, RNF19B, ZSCAN20, SMIM12, ZMYM6, ZMYM1, ENSG00000271741, C1orf216,
AGO3, TRAPPC3, MAP7D1, THRAP3, LSM10, OSCP1, FHL3, RRAGC, RRAGC-DT, MACF1, NFYC, SCMH1, SCMH1-DT, AC093151.8, HIVEP3, FOXJ3, Y_RNA, RPS8, AL592166.1, SNORD55, NASP, ENSG00000289407, PIK3R3, NSUN4, MOB3C,
TTC39A, OSBPL9, NRDC, CC2D1B, AL513218.2, ENSG00000224680, CPT2, ENSG00000237352, DNAJC6, ENSG00000290094, USP33, PTGFR, ENSG00000289881, SYDE2, DDAH1, SH3GLB1, CLCA4-AS1, TMED5, CCDC18, DNTTIP2, SLC44A3-AS1, PLPPR4, RTCA, ENSG00000224616, CDC14A,
EXTL2, AC104506.1, NTNG1, VAV3, EEIG2, STXBP3, SARS1, CYB561D1, KCNA2, LRIF1, AL360270.3, CEPT1, DRAM2, DENND2D, WNT2B, MOV10, OLFML3, NRAS, ATP1A1, ATP1A1-AS1, IGSF3, TTF2, CD101-AS1, TENT5C, TENT5C-DT,
NBPF20, RNVU1-31, NBPF12, RNVU1-7, NBPF9, H2AC21, VPS45, ENSG00000285184, ADAMTSL4, ENSG00000289457, ENSG00000203804, CDC42SE1, GABPB2, LYSMD1, ENSG00000163156, SELENBP1, TDRKH, TDRKH-AS1, JTB, JTB-DT, TPM3, ATP8B2, IL6R, CHRNB2, LOC107985206,
FLAD1, THBS3-AS1, MIR92B, RUSC1, RUSC1-AS1, GON4L, SYT11, NTRK1, TAGLN2, AL121987.1, MIR5187, AL831711.1, LRRC52-AS1, TMCO1, UCK2, POGK, TADA1, MPC2, DCAF6, KIFAP3, PRDX6-AS1, RABGAP1L, RABGAP1L-AS1, MRPS14, KIAA0040,
C1orf220, STX6, LINC01686, EDEM3, IVNS1ABP, ENSG00000273004, TPR, ODR4, RGS2, GLRX2, CDC73, KCNT2, C1orf53, IGFN1, ENSG00000234678, UBE2T, PPP1R12B, SYT2, KLHL12, ADIPOR1, PPFIA4, ADORA1, ENSG00000234775, SNRPE, GOLT1A,
TMCC2, NUAK2, IL19, LAMB3, NEK2, NEK2-DT, ENSG00000237980, VASH2, TMEM63A, PYCR2, ENSG00000255835, ITPKB, LOC124904530, SNAP47, JMJD4, LOC105373289, GJC2, TRIM11, AL139288.1, GNPAT, FSAF1, SIPA1L2, ENSG00000289305, B3GALNT2, EDARADD,
OPN3, CHML, AL133390.1, MAP1LC3C, SCCPDH, WDR37, IDI1, NET1, RBM17, ENSG00000289239, AL390294.1, GATA3-AS1, CCDC3, HACD1, ARL5B, MLLT10, PRTFDC1, AL512598.1, ENSG00000285859, ENKUR, THNSL1, APBB1IP, PDSS1, SELENOOLP, ENSG00000279212,
BAMBI, SVIL, LOC124906892, ARHGAP12, NRP1, PARD3, ZNF33A, ZNF37BP, ZFAND4, MAPK8, SGMS1, ENSG00000226200, TFAM, ARID5B, JMJD1C, CTNNA3, RUFY2, STOX1, DDX50, NEUROG3, LOC101929021, COL13A1, UNC5B-AS1, LOC105378353, DDIT4-AS1,
USP54, KAT6B, SAMD8, ACTA2, FAS, HECTD2, PPP1R3C, IDE, KIF11, HELLS, PAWRP1, ZNF518A, AC021037.1, LOC112268065, ARHGAP19, ARHGAP19-SLIT1, AVPI1, GOT1, GOT1-DT, SCD, ENSG00000231188, KAZALD1, BTRC, KCNIP2, LDB1,
PCGF6, ADRA2A, CASP7, FHIP2A, ENO4, MIR3663HG, MIR3663, SFXN4, TIAL1, INPP5F, AL357127.1, CTBP2, AL157888.1, SIRT3, PSMD13, PKP3, SIGIRR, DEAF1, CRACR2B, CD151, TSPAN4, AP2A2, CD81, SLC67A1, AC127526.5,
NUP98, PGAP2, STIM1, STIM1-AS1, AC090587.2, MIR4687, SMPD1, AC107884.2, ZNF143, ZNF143-AS1, WEE1, SBF2, AC011092.3, PSMA1, CYP2R1, MYOD1, TSG101, ENSG00000289499, UEVLD, DBX1, SLC17A6, SLC17A6-DT, BDNF, ABTB2, TTC17,
AC087276.2, CD82, TP53I11, PRDM11, LINC02716, PEX16, MDK, CKAP5, LRP4-AS1, MADD, KBTBD4, NDUFS3, CNOT12, ENSG00000256196, FADS1, FADS2, FADS3, MTA2, GANAB, STX5, STX5-DT, RNU2-2, ZFTA, NAA40, OTUB1,
MACROD1, FKBP2, LOC114841035, BAD, GPR137, ESRRA, RPS6KA4, CDCA5, ZFPL1, MRPL49, FAU, FAUP4, MALAT1, KAT5, RNASEH2C, CFL1, FIBP, SLC29A2, BRD9P1, RBM4, SPTBN2, LRFN4, AP001885.3, SSH3, AIP,
ACY3, SHANK2, NUMA1, LRRC51, LRTOMT, LAMTOR1, PDE2A-AS1, FCHSD2, ARHGEF17, C2CD3, PPME1, PGM2L1, AP001085.1, MIR548AL, SPCS2, XRRA1, GDPD5, TSKU, TSKU-AS1, AQP11, INTS4, SYTL2, CCDC83, ENSG00000279742, HIKESHI,
ZC3H12C, PPP2R1B, TIMM8B, SDHD, ENSG00000255292, TTC12, TTC12-DT, AP003174.1, IL10RA, SMIM35, ATP5MG, AP001267.1, ENSG00000285827, BCL9L, UPK2, HMBS, C2CD2L, NLRX1, HSPA8, AP000926.2, LOC124900305, DCPS, TIRAP-AS1, APLP2, LINC02743,
NINJ2-AS1, WNK1, WNT5B, FKBP4, ITFG2-AS1, TEAD4, TIGAR, ANO2, SCNN1A, LTBR, ACRBP, RPS20P29, PHC1, AC006581.2, M6PR, TMEM52B, MANSC1, PLBD1, PLBD1-AS1, SPX, BCAT1, ENSG00000255921, ENSG00000255968, ITPR2, BMAL2,
MRPS35, ENSG00000256377, CPNE8, ENSG00000257718, KIF21A, ENSG00000257680, GXYLT1, PPHLN1, CACNB3, TUBA1C, ENSG00000258101, TMBIM6, BCDIN3D, LIMA1, SLC4A8, GALNT6, SLC4A8-AS1, ACVR1B, NR4A1, KRT18, RARG, SLC61A1, ESPL1, MYG1, SP1,
PCBP2, CBX5, ITGA5, CD63, RAB5B, MYL6, MYL6B-AS1, SPRYD4, SHMT2, AC137834.2, DTX3, CTDSP2, USP15, MIR6125, RASSF3, MSRB3, NTAN1P3, DYRK2, SAXO6, CPSF6, BEST3, CNOT2, PRANCR, E2F7, AC010201.3,
EEA1, CEP83, CEP83-DT, TMCC3, VEZT, FGD6, ELK3, NUP37, PARPBP, IGF1, NT5DC3, ENSG00000257327, GLT8D2, ALDH1L2, WASHC4, C12orf75, WSCD2, ENSG00000257221, CORO1C, SVOP, ENSG00000279630, USP30, UNG, KCTD10, UBE3B,
MVK, MMAB, GIT2, C12orf76, SH2B3, PTPN11, DDX54, RITA1, RBM19, AC079384.1, PRKAB1-AS1, PRKAB1, BICDL1, RNU4-1, PLA2G1B, DYNLL1, KDM2B, ORAI1, BCL7A, DENR, CCDC62, ABCB9, CDK2AP1, SNRNP35, CCDC92,
TOMM6P1, AACS, RIMBP2, FBRSL1, GOLGA3, ZDHHC20, MICU2, SPATA13, PARP4, LNX2, ENSG00000261485, FLT1, ENSG00000279393, POMP, ENSG00000289569, ENSG00000232117, LINC00385, HMGB1, NBEA, CCDC169, CCDC169-SOHLH2, RFXAP, UFM1, LINC00571, TSC22D1,
TPT1, ENSG00000170919, RUBCNL, FNDC3A, CDADC1, ENSG00000288743, ARL11, ENSG00000290856, ENSG00000250299, ENSG00000273784, TBC1D4, SPRY2, IPO5, PCCA, ENSG00000274605, ANKRD10, AL442128.2, ADPRHL1, PARP2, AL355075.4, RPPH1, OSGEP, APEX1, ANG, RNASE4,
ENSG00000259171, METTL17, NDRG2, ARHGEF40, CHD8, TOX4, RAB2B, LRP10, ENSG00000258457, ENSG00000280129, C14orf93, CDH24, ACIN1, ZFHX2, TINF2, ENSG00000289979, TGM1, HECTD1, RNU6-7, AL161665.2, SNX6, MIPOL1, PRPF39, PRPF39-DT, RPL36AL,
MGAT2, VCPKMT, GNPNAT1, GNPNAT1-DT, BMP4, GMFB, DLGAP5, ACTR10, PSMA3, TIMM9, KIAA0586, AKAP5, PPP1R36, MIR4708, GPHN, AL121820.2, ZFP36L1, DCAF5, RIOX1, FLVCR2, ISM2, STON2, TDP1, CALM1, DGLUCY,
SYNE3, BDKRB2, ENSG00000258691, PAPOLA, ENSG00000260806, CCNK, SETD3, CCDC85C, EML1, EVL, ENSG00000258560, ENSG00000258982, WARS1, WDR25, BEGAIN, LINC02323, RN7SL546P, EXOC3L4, BAG5, COA8, ENSG00000256500, KLC1, LINC02280, CDCA4, CRIP2,
TEDC1, UBE3A, GABRB3, KLF13, SLC12A6, ZNF770, GPR176, INAFM2, KNSTRN, BAHD1, CHST14, INO80, ITPKA, MAPKBP1, B2M, PATL2, ENSG00000259354, SLC30A4, BLOC1S6, ENSG00000260170, DUT, DUT-AS1, CEP152, ENSG00000259700, SHC4,
EID1, SPPL2A, GLDN, MAPK6, RSL24D1, RAB27A, AC018926.2, ZNF280D, LINC03065, ADAM10, ENSG00000286897, GTF2A2, TPM1, RPS27L, PIF1, AC013553.3, CLPX, PARP16, DENND4A, MAP2K1, SMAD6, PIAS1, PAQR5, PKM, NPTN,
LOXL1-AS1, ISLR2-AS1, ARID3B, CYP1A1, CSK, MIR4513, COX5A, FBXO22, TSPAN3, LOC105370906, ENSG00000290666, IREB2, TLNRD1, ENSG00000277782, LOC105370921, AP3B2, BTBD1, MIR4515, ZSCAN2, ENSG00000291159, POLG, POLG-DT, TICRR, GDPGP1, CIB1,
ENSG00000284626, NGRN, BLM, CRTC3-AS1, HDDC3, RGMA, NR2F2-AS1, NR2F2, MEF2A, LINS1, ASB7, SNRPA1, SNRPA1-DT, LINC02348, RHBDF1, NME4, UNKL, MAPK8IP3, HAGH, FAHD1, GFER, NHERF2, CCNF, TEDC2-AS1, CLDN9,
ZNF213, ZNF213-AS1, ADCY9, LOC105371062, UBN1, SEC14L5, EMP2, LITAF, TXNDC11, LYRM1, LDAF1, SMG1P3, ENSG00000291073, METTL9, VWA3A, LOC105371129, SCNN1G, COG7, LOC124903667, LINC02175, CLN3, ENSG00000261832, SGF29, AC020765.2, SH2B1,
TUFM, RABEP2, QPRT, AC009133.4, MAZ, PAGR1, ENSG00000281348, TMEM219, CORO1A, SMG1P5, CD2BP2, ENSG00000260219, SEPHS2, ZNF785, AC093249.2, PRR14, FBRS, RNF40, CFAP119, ENSG00000280211, FBXL19, FBXL19-AS1, ZNF668, ZNF646, PYCARD-AS1,
LINC02192, ZNF423, CHD9, IRX3, LPCAT2, AMFR, POLR2C, KIFC3, CBFB, E2F4, ELMO3, ENSG00000280163, FBXL9P, TMEM208, CTCF, LOC100505942, ACD, PARD6A, TSNAXIP1, RANBP10, CENPT, NRN1L, DPEP2, NQO1, NQO1-DT,
IL34, TAT-AS1, IST1, BCAR1, TMEM170A, ENSG00000261717, HSBP1, CDH13-AS2, ENSG00000288849, NECAB2, COTL1, AC025280.1, AC025280.2, GSE1, CYBA, CBFA2T3, ACSF3, CHMP1A, SPATA33, SPIRE2, MC1R, ENSG00000198211, TUBB3, AC092143.2, CRK,
MYO1C, CTNS, SHPK, ENSG00000262304, NCBP3, ENSG00000263312, PLD2, PFN1, SPAG7, AC004771.4, MED31, C17orf100, YBX2, TNK1, SOX15, SHBG, WRAP53, ENSG00000288748, ENSG00000288929, NAA38, VAMP2, SNORD118, PFAS, RANGRF, SLC25A35,
UBB, SNHG29, ENSG00000277108, SHMT1, MFAP4, WSB1, MIR4522, LINC03146, LOC112267992, AC010761.6, MYO18A, SSH2, AC023389.1, AC005562.1, ENSG00000277511, RFFL, TAF15, AC015849.2, JUP, PSMC3IP, AC067852.5, TUBG2, PLEKHH3, AARSD1, BRCA1,
TMEM106A, G6PC3, ATXN7L3, RUNDC3A, GRN, FZD2, CCDC43, ENSG00000279879, DBF4B, ACBD4, FMNL1, ENSG00000267121, WNT3, KPNB1, LRRC46, MRPL10, SP6, NFE2L1, PRAC2, ENSG00000277542, SNF8, ENSG00000289021, ZNF652, ZNF652-AS1, PHB1,
DLX3, PDK2, NME2, UTP18, PCTP, NOG, AKAP1, AKAP1-DT, AC015813.1, ENSG00000285897, SEPTIN4-AS1, PPM1E, TRIM37, LOC124904039, TBX2, AC005746.2, ENSG00000267280, LINC02875, CYB561, DDX5, CEP95, GNA13, CEP112, NOL11, C17orf58

Transcription factor: TFAP2A (transcription factor AP-2 alpha)
